Organism: Sus scrofa
Source: Gene Ontology annotations
Aspect: biological process
Evidence codes: IEA electronic annotation

Genes annotated directly (3):
- CYSRT1 (cysteine rich tail 1): involved in, IEA
- FN1 (fibronectin 1): involved in, IEA
- HSPD1 (heat shock protein family D (Hsp60) member 1): involved in, IEA

GO term: biological process involved in interaction with symbiont
An interaction between two organisms living together in more or less intimate association. The term symbiont is used for the smaller (macro) of the two members of a symbiosis; the various forms of symbiosis include parasitism, commensalism and mutualism.
Identifier: GO:0051702
Parent terms: is a biological process involved in symbiotic interaction
